# vitamin D-dependent rickets

Organism: Danio rerio
Source: Alliance of Genome Resources disease annotations
Evidence codes: IEA electronic annotation; TAS traceable author statement

A bone development disease that is characterized by softening and weakening of the bones, hypocalcemia, high levels of parathyroid hormone and hypophosphatemia.

Associated genes (4):
- cxcl8a (C-X-C motif chemokine ligand 8a): implicated, TAS (uwm25) PMID:27705794
- cyp3a65 (cytochrome P450, family 3, subfamily A, polypeptide 65): implicated via orthology, IEA based on CYP3A4 (Hsa)
- cyp3c1 (cytochrome P450, family 3, subfamily c, polypeptide 1): implicated via orthology, IEA based on CYP3A4 (Hsa)
- vdra (vitamin D receptor a): implicated, TAS (zf735) PMID:27705794

Further genes annotated to more specific terms (3):
- vdrb (vitamin D receptor b)
- cyp2r1 (cytochrome P450 family 2 subfamily R member 1)
- cyp27b1 (cytochrome P450 family 27 subfamily B member 1)

Identifier: DOID:0080883
Parent terms: is a bone development disease; is a rickets
Child terms with annotated genes: vitamin D-dependent rickets type 2A (2); vitamin D-dependent rickets type 1A (1); vitamin D-dependent rickets type 1B (1)
